cell surface pattern recognition receptor signaling pathway
Macaca mulatta, Gene Ontology annotations

The series of molecular signals initiated by a ligand binding to a cell surface pattern recognition receptor (PRR). PRRs bind pathogen-associated molecular pattern (PAMPs), structures conserved among microbial species.

Identifier: GO:0002752
Synonyms: cell surface PAMP receptor signaling pathway; cell surface pathogen receptor signaling pathway; cell surface pattern recognition receptor signalling pathway; cell surface PRR signaling pathway
Parent terms: is a innate immune response activating cell surface receptor signaling pathway; is a pattern recognition receptor signaling pathway
Child terms with annotated genes: cell surface toll-like receptor signaling pathway (31)
Aspect: biological process
Evidence codes: IEA electronic annotation

Genes annotated directly: involved in, IEA (7):
- SYK (spleen associated tyrosine kinase)
- LBP (lipopolysaccharide binding protein)
- CD14 (CD14 molecule)
- LOC712405
- MBL2 (mannose binding lectin 2)
- FFAR2 (free fatty acid receptor 2)
- CLEC7A (C-type lectin domain containing 7A)

Further genes annotated to more specific terms (30):
- A0A5F7ZLK6
- AP3B1 (adaptor related protein complex 3 subunit beta 1)
- CHUK (component of inhibitor of nuclear factor kappa B kinase complex)
- ECSIT (ECSIT signaling integrator)
- IRAK1 (interleukin 1 receptor associated kinase 1)
- IRAK2 (interleukin 1 receptor associated kinase 2)
- IRF3 (interferon regulatory factor 3)
- LY96 (lymphocyte antigen 96)
- MAP3K7 (mitogen-activated protein kinase kinase kinase 7)
- MYD88 (MYD88 innate immune signal transduction adaptor)
- NFKBIA (NFKB inhibitor alpha)
- NMI (N-myc and STAT interactor)
- OAS1 (2'-5'-oligoadenylate synthetase 1)
- PIK3AP1 (phosphoinositide-3-kinase adaptor protein 1)
- PRKCE (protein kinase C epsilon)
- RAB11FIP2 (RAB11 family interacting protein 2)
- RELA (RELA proto-oncogene, NF-kB subunit)
- RIPK2 (receptor interacting serine/threonine kinase 2)
- SCIMP (SLP adaptor and CSK interacting membrane protein)
- TBK1 (TANK binding kinase 1)
- TICAM1 (TIR domain containing adaptor molecule 1)
- TIRAP (TIR domain containing adaptor protein)
- TLR2 (toll like receptor 2)
- TLR4 (toll like receptor 4)
- TLR5 (toll like receptor 5)
- TNIP2 (TNFAIP3 interacting protein 2)
- TNIP3 (TNFAIP3 interacting protein 3)
- TRAF3 (TNF receptor associated factor 3)
- TRAF6 (TNF receptor associated factor 6)
- TRIL (TLR4 interactor with leucine rich repeats)
